# retinitis pigmentosa 73

Organism: Homo sapiens
Source: Rat Genome Database disease ontology annotations
Evidence codes: IAGP association of genotype and phenotype

A retinitis pigmentosa that has material basis in mutation in the HGSNAT gene on chromosome 8p11.

Genes annotated directly (1):
- HGSNAT (heparan-alpha-glucosaminide N-acetyltransferase): IAGP from ClinVar; IAGP from OMIM; IAGP from ClinVar PMID:16199547; 5 more

Identifier: DOID:0110389
Synonyms: RP73
Parent terms: is a autosomal recessive disease; is a retinitis pigmentosa
